# McKusick Kaufman syndrome

Organism: Homo sapiens
Source: Enrichr library Rare Diseases AutoRIF Gene Lists
Set type: genes associated with a disease
Resource: https://amp.pharm.mssm.edu/geneshot/

Genes (31):
- RP1 (RP1 axonemal microtubule associated)
- ERG (ETS transcription factor ERG)
- GLI3 (GLI family zinc finger 3)
- EGF (epidermal growth factor)
- KY (kyphoscoliosis peptidase)
- ADRB2 (adrenoceptor beta 2)
- EVC (EvC ciliary complex subunit 1)
- MFGE8 (milk fat globule EGF and factor V/VIII domain containing)
- MKKS (MKKS centrosomal shuttling protein)
- RPGR (retinitis pigmentosa GTPase regulator)
- SMARCC1 (SWI/SNF related BAF chromatin remodeling complex subunit C1)
- TRO (trophinin)
- PPP1R11 (protein phosphatase 1 regulatory inhibitor subunit 11)
- NPHP4 (nephrocystin 4)
- PKHD1 (PKHD1 ciliary IPT domain containing fibrocystin/polyductin)
- SRC (SRC proto-oncogene, non-receptor tyrosine kinase)
- BBS10 (Bardet-Biedl syndrome 10)
- STUB1 (STIP1 homology and U-box containing protein 1)
- BBS1 (Bardet-Biedl syndrome 1)
- BBS4 (Bardet-Biedl syndrome 4)
- TARS1 (threonyl-tRNA synthetase 1)
- PKD2 (polycystin 2, transient receptor potential cation channel)
- EVC2 (EvC ciliary complex subunit 2)
- HOXA13 (homeobox A13)
- AK1 (adenylate kinase 1)
- MC5R (melanocortin 5 receptor)
- BBS7 (Bardet-Biedl syndrome 7)
- LEPR (leptin receptor)
- BBS2 (Bardet-Biedl syndrome 2)
- BBS5 (Bardet-Biedl syndrome 5)
- BBS12 (Bardet-Biedl syndrome 12)
